# mantle zone of APal

Organism: Mus musculus
Source: Enrichr library Allen Brain Atlas
Set type: genes expressed above or below the brain average in a brain structure
Resource: http://www.brain-map.org/

Up-regulated or higher (301):
Aass, Abcb10, Abcc4, Abcg8, Abhd15, Acaa2, Acacb, Acadsb, Ace, Acss3, Acy3, Adcy5, Adgrg7, Adora2a, Aknad1, Alkbh1, Alpl, Amigo3, Ankrd29, Anxa10, Aoc3, Aqp1, Arfip1, Arhgap42, Armc2,
Atpsckmt, Bcam, Bloc1s1, Bst1, C10ORF90, C11ORF70, C11ORF96, C11ORF97, C12ORF66, C17ORF64, C19ORF18, C1ORF115, C1ORF189, C1ORF228, C1ORF85, C1ORF86, C20ORF96, C21ORF62, C7ORF55, Ca12, Ca14, Cab39l, Calml4, Casq1, Catsperb,
Ccdc154, Ccdc39, Ccnd3, Ccnj, Ccr2, Cd44, Cd46, Cd63, Cd68, Cd80, Cd9, Cdc14b, Cep192, Cep57, Cep63, Cep70, Cfap263, Cfap65, Cgn, Cldn1, Cldn2, Cnmd, Cnot2, Col8a1, Col9a3,
Coq4, Cox18, Cpa3, Cpne2, Cpne5, Crhr2, Crnkl1, Csf3r, Ctsc, Cxcr5, Cysltr1, Cyth2, Dbi, DEFB116, Dlx4, Dlx6, Dmc1, Dnajb13, Dnhd1, Dok7, Drd1, Drd2, Dsg2, Ebf4, Efna1,
Efnb1, Efs, Eif2ak3, Elmo3, Emx2, Epas1, Ephx1, Erbb3, F13a1, F5, Fads1, Fam110c, Fam76b, Fan1, Fap, Fgf14, Flt3l, Fmo5, Folr1, Frmd8, Fxyd1, Fzd4, Gal3st1, Gemin4, Gen1,
Ggh, Ghrl, Glb1l3, Gm2a, Gna14, Gnat3, Gnpnat1, Gpr83, Gpr88, Guca2a, H1f8, Hemk1, Heph, Higd1b, Htr2b, Il17re, Irak4, Itgb5, Jak1, Kcne2, Kif23, Kirrel1, Kl, Klf5, Klk9,
Kptn, Krt18, Lag3, Lamb2, Lax1, Limd1, Lmo7, LOC101928761, Loxl2, Loxl4, Lpcat3, Lrrc27, Lsm14b, Lss, Lypd1, Mapk1ip1l, Mbtd1, Mcat, Megf10, Mertk, Mfrp, MGC50722, Mgmt, Miga1, Mlana,
Mmrn1, Mocos, Mphosph6, Mst1, Msx1, Myo7a, Nedd1, Nexn, Nid2, Notch2, Npat, Npc2, Npepl1, Npy2r, Nras, Odad3, Olfml1, Or11h6, Or51i1, OR5J2, OR7C2, Otof, Otos, Otx2, P2rx7,
P2ry12, Pbxip1, Pcolce2, Pde10a, Pdia2, Pdia4, Pdyn, Pgpep1l, Pif1, Plcxd3, Plekhb1, Pltp, Pon3, Prlr, Prph, Prr15, Prr3, Prrx1, Psd2, Pus3, Pyroxd2, Qrich2, Rabgap1l, Rad9b, Rarb,
Rasgrp2, Rbm47, Rbpms2, Rdh5, Rgs2, Rgs9, Rhod, Ric8b, Rnase6, RNASET2, Rnf7, Ror1, Rps6ka2, Rxfp2, Slc16a6, Slc22a14, Slc24a5, Slc25a13, Slc30a7, Slc31a1, Slc4a5, Slc5a3, Slc6a18, Slc7a10, Smo,
Sostdc1, Sox13, Spg21, Spink8, Ssr3, Stag2, Steap1, Rp2, Stk26, Stxbp4, Sulf1, Syne2, Tac2, TAS2R14, Tbc1d9, Tcn2, Tecta, Tgm4, Thbs3, Tlr1, Tmc3, Tmem179b, Tmem237, Tmem53, Tmem72,
Tns3, Tomm70a, Top3b, Tor3a, TP53BP2, Trpm3, Trpv4, Ttll8, Ttr, Tube1, Ube2d2a, Ube2e1, Usp51, Vcam1, Vldlr, Wdr86, Wfdc2, Wfdc5, Wfs1, Wrnip1, Zbbx, Zfp473, Zfp474, Zfp830, Zswim5,
Zxdc

Down-regulated or lower (300):
Abcf2, Acrbp, Actr10, Actr8, Adad2, Adcyap1, Adgre5, Ankrd33, Apoc2, Aqp7, Arhgef10l, Armcx3, Asl, Atoh1, Atp13a2, Atpaf2, Atrx, Avil, B3gnt5, B3gnt8, B4galnt2, Barx2, Bcl2l13, Bend5, Bet1,
Bex3, Bicd1, Bicra, C10ORF2, C11ORF53, C15ORF52, C1ORF174, C20ORF196, C20ORF27, C2ORF42, C7ORF62, Cabp4, Cadps, Casp9, Cbx3, Ccdc28b, Ccdc51, Ccl17, Cd247, Cdca8, Cdk15, Cdk2ap2, Cdk5, Cdkn2b, Cdx4,
Chaf1b, Chrna3, Chrna4, Clcn7, Cldn12, Clec1a, Cntn6, Cox7b, Cpne1, Cpsf2, Crbn, Crlf2, Csdc2, Cspp1, Scp2, Ctf1, Ctif, Cxxc4, CYP4F8, Dcun1d4, Ddx11, Decr1, Dhrs7c, Dkk1, Ebf2,
Echdc1, Eif2s2, Elmod2, Emp3, Ephb3, Ermp1, Fabp12, Fam78b, Fau, Fbxl12, Fcgr2b, Fcrla, Fig4, Flywch2, Folr2, Frs3, Fut7, Fxyd4, Gadd45b, Galns, Gdpd3, Gngt2, Gpr65, Gpx5, Grhl2,
Grid2ip, Gtse1, Hacd1, Hck, Hcrtr1, Hes3, Hgd, Hivep1, Hmgb4, Hoxa10, Hoxb6, Hpdl, Hspa13, Igbp1, Il15ra, Immp2l, Incenp, Ints12, Ints4, Invs, Irf7, Irx4, Kash5, Kcnh2, Kcnip1,
Kdm2b, Kif12, Klc1, Klf15, Klhl14, Klkb1, Krtcap3, L3mbtl1, Lair1, Lamtor3, Lgsn, Lingo4, Lipi, Lnpep, LOC102723899, Lrig1, Lrig3, Lrp2bp, Lrrc10, Mab21l2, Mapk11, Mc3r, Meox2, Mfsd6, Mga,
Mgat5, Mkrn3, Mmp3, Mmp7, Mphosph9, Mrps15, Mul1, Mxd3, Ncf4, Nfatc1, Ngrn, Myc, Nos2, Nr2c2, Nr4a2, Nrn1, Nsfl1c, Nt5c1a, Ntm, Nubp2, Nudcd2, Nup42, Nxph4, Orai1, Oxa1l,
Pacc1, Pak4, Pcca, Pcdha12, Pcdha7, Pcdhb12, Pdia5, Pdik1l, Pex13, Pfdn4, Pign, Pik3ap1, Pik3cb, Pip4p1, Pla2g10, Pla2r1, Plekhm3, Plp2, Pomt1, Popdc2, Ppm1g, Ppp1r3f, Ppp3r2, Ppp4c, Ppp4r1,
Prdm9, Prkn, Prpsap2, Prune2, Psmb1, Psmd1, Ptf1a, Pym1, Rab13, Rab39b, Rad17, Rad51ap1, Rbbp5, Rbm27, Reps1, Rnf144a, Rnf166, Rnf208, Rnf8, Rph3a, S100a4, Samd10, Sema7a, Septin10, Septin14,
Serpina12, Serpinb12, Sfn, Sfrp2, Sh3bgrl2, SIAH1, Sigirr, Sirt1, Slain2, Slc27a4, Slc35b2, Slc61a1, Slc7a6os, Slc8a3, Smarcd2, Snap91, Snx11, Sowahb, Sox15, Sox6, Spata3, Spata9, Srprb, St18, Stip1,
Stxbp1, Styxl1, Susd2, Syt13, Tbc1d23, Tcf7l1, Tektl1, Tex2, Tfap2d, Thap1, Tinf2, Tlcd3b, Tlcd4, Tll2, Tm9sf4, Tmem145, Tmem163, Tmem184b, Tmem89, Tnni3, Tnrc6a, Tonsl, Trim66, Trim68, Tsn,
Ttll12, Tubg2, Uap1, Ubash3a, Ube2v1, Ubxn2a, Usp39, Utp3, Uts2, Vars1, Vash2, Vezf1, Vwce, Wdhd1, Whamm, Ythdf2, Zcchc17, Zfand2a, Zfp622, Zfp628, Zfp74, Zfp750, ZNF267, ZNF358, ZNF449
